Organism: Danio rerio
Source: Alliance of Genome Resources disease annotations
Evidence codes: IEA electronic annotation

Associated genes (9):
- bmp4 (bone morphogenetic protein 4): implicated via orthology, IEA based on BMP4 (Hsa)
- chrna3 (cholinergic receptor, nicotinic, alpha 3): implicated via orthology, IEA based on CHRNA3 (Hsa)
- hsp70.1 (heat shock cognate 70-kd protein, tandem duplicate 1): implicated via orthology, IEA based on HSPA1B (Hsa)
- hsp70.3 (heat shock cognate 70-kd protein, tandem duplicate 3): implicated via orthology, IEA based on HSPA1B (Hsa)
- hsp70l (heat shock cognate 70-kd protein, like): implicated via orthology, IEA based on HSPA1B (Hsa)
- hspa1b (heat shock protein family A (Hsp70) member 1B): implicated via orthology, IEA based on HSPA1B (Hsa)
- lifra (LIF receptor subunit alpha a): implicated via orthology, IEA based on Lifr (Mmu)
- lifrb (LIF receptor subunit alpha b): implicated via orthology, IEA based on Lifr (Mmu)
- zng1a (Zn regulated GTPase metalloprotein activator 1A): implicated via orthology, IEA based on Zng1 (Mmu)

Further genes annotated to more specific terms (7):
- dstyk (dual serine/threonine and tyrosine protein kinase)
- mmp9 (matrix metallopeptidase 9)
- nrip1a (nuclear receptor interacting protein 1a)
- nrip1b (nuclear receptor interacting protein 1b)
- pax2a (paired box 2a)
- pax2b (paired box 2b)
- tbx18 (T-box transcription factor 18)

Disease: congenital anomalies of the kidney and urinary tract
A urinary system disease characterized by structural malformations in the kidney and/or urinary tract containing vesicoureteral reflux.
Identifier: DOID:0080205
Synonyms: CAKUT; congenital anomalies of kidney and urinary tract; CONGENITAL ANOMALY OF KIDNEY AND URINARY TRACT; MCDK; multicystic kidney dysplasia; non-syndromic renal or urinary tract malformation
Parent terms: is a kidney disease; is a vesicoureteral reflux
Child terms with annotated genes: congenital anomalies of the kidney and urinary tract 3 (2); congenital anomalies of the kidney and urinary tract 1 (1); congenital anomalies of the kidney and urinary tract 2 (3); renal coloboma syndrome (2); ureteropelvic junction obstruction (3)
